# PMC4694912 F3

Organism: Homo sapiens
Source: Enrichr library PFOCR Pathways 2023
Set type: genes read from a pathway figure of a published paper
Resource: https://pfocr.wikipathways.org/

Genes (14):
INS2, PCNA, CS, SMC3, RPA2, RPA1, MSH6, CHTF18, MLH1, INS, ESCO1, ATM, RPA3, RFC3

Study: PMC4694912
